Organism: Mus musculus
Source: MSigDB 2026.2.Mm, GO biological process

Members (7):
Acvr2b Acvr2a Acvr1b Fgf9 Synj2bp Zc3h3 Csnk2b

Gene set: GOBP_POSITIVE_REGULATION_OF_ACTIVIN_RECEPTOR_SIGNALING_PATHWAY
positive regulation of activin receptor signaling pathway
Exact source: GO:0032927
